# PMC5460696 F1

Organism: Homo sapiens
Source: Enrichr library PFOCR Pathways 2023
Set type: genes read from a pathway figure of a published paper
Resource: https://pfocr.wikipathways.org/

Genes (11):
CYP11B1, SULT2A5, AKR1C18, CYB5A, CYP11B2, AKR1C3, HSD11B2, SULT2A6, SULT2A4, SULT2A1, CYP17A1

Study: PMC5460696
